chromatin binding
Homo sapiens, miEAA, miRPathDB GO Molecular function mature

microRNAs (73):
hsa-let-7a-5p, hsa-let-7b-5p, hsa-let-7c-3p, hsa-let-7c-5p, hsa-let-7g-3p, hsa-miR-1-3p, hsa-miR-1-5p, hsa-miR-100-5p, hsa-miR-101-3p, hsa-miR-107, hsa-miR-10b-5p, hsa-miR-1181, hsa-miR-1229-3p, hsa-miR-125a-5p, hsa-miR-125b-5p, hsa-miR-1296-5p, hsa-miR-133b, hsa-miR-138-5p, hsa-miR-140-5p, hsa-miR-141-3p, hsa-miR-145-5p, hsa-miR-149-5p, hsa-miR-155-5p, hsa-miR-15a-5p, hsa-miR-17-5p,
hsa-miR-182-5p, hsa-miR-185-5p, hsa-miR-18a-5p, hsa-miR-193b-3p, hsa-miR-19a-3p, hsa-miR-200a-3p, hsa-miR-200a-5p, hsa-miR-200b-3p, hsa-miR-200c-3p, hsa-miR-203a-3p, hsa-miR-205-5p, hsa-miR-206, hsa-miR-21-5p, hsa-miR-218-5p, hsa-miR-221-3p, hsa-miR-222-3p, hsa-miR-223-3p, hsa-miR-26a-5p, hsa-miR-27a-3p, hsa-miR-29a-3p, hsa-miR-29b-3p, hsa-miR-29c-5p, hsa-miR-30c-5p, hsa-miR-31-5p, hsa-miR-3175,
hsa-miR-324-5p, hsa-miR-342-5p, hsa-miR-34a-5p, hsa-miR-3680-3p, hsa-miR-4278, hsa-miR-429, hsa-miR-4708-3p, hsa-miR-484, hsa-miR-488-5p, hsa-miR-491-5p, hsa-miR-493-5p, hsa-miR-495-3p, hsa-miR-505-5p, hsa-miR-544a, hsa-miR-574-3p, hsa-miR-615-3p, hsa-miR-652-3p, hsa-miR-6783-5p, hsa-miR-708-5p, hsa-miR-7844-5p, hsa-miR-92a-3p, hsa-miR-93-3p, hsa-miR-96-5p
